Charcot-Marie-Tooth disease type 2J
Xenopus laevis, Alliance of Genome Resources disease annotations

A Charcot-Marie-Tooth disease type 2 characterized by hearing loss and pupillary abnormalities and has material basis in heterozygous mutation in the myelin protein-zero gene (MPZ) on chromosome 1q23.

Identifier: DOID:0110157
Synonyms: axonal Charcot-Marie-Tooth disease type 2J; Charcot-Marie-Tooth disease type 2 with hearing loss and pupillary abnormalities; Charcot-Marie-Tooth neuropathy type 2J; CMT 2J; CMT2J
Parent terms: is a Charcot-Marie-Tooth disease type 2; is a autosomal dominant disease; is a sensorineural hearing loss
Evidence codes: IEA electronic annotation

Associated genes (2):
- mpz.L (myelin protein zero L homeolog): implicated via orthology, IEA based on MPZ (Hsa)
- mpz.S (myelin protein zero S homeolog): implicated via orthology, IEA based on MPZ (Hsa)
